SH3 domain binding
Mus musculus, Gene Ontology annotations

Binding to a SH3 domain (Src homology 3) of a protein, small protein modules containing approximately 50 amino acid residues found in a great variety of intracellular or membrane-associated proteins.

Identifier: GO:0017124
Parent terms: is a protein domain specific binding
Aspect: molecular function
Evidence codes: EXP inferred from experiment; IDA direct assay; IEA electronic annotation; IMP mutant phenotype; IPI physical interaction; ISO sequence orthology; ISS sequence or structural similarity; TAS traceable author statement

Genes annotated directly (31):
- Hip1r (huntingtin interacting protein 1 related): enables, IDA (has input Cttn) PMID:17318189
- Grb2 (growth factor receptor bound protein 2): enables, ISS; IEA; ISO
- Efs (embryonal Fyn-associated substrate): enables, IDA PMID:9126384
- Inpp5d (inositol polyphosphate-5-phosphatase D): enables, IDA PMID:8643691
- Khdrbs2 (KH domain containing, RNA binding, signal transduction associated 2): enables, IDA PMID:10077576
- Sh3bp1 (SH3-domain binding protein 1): enables, IPI with Abl1 (has input Abl1) PMID:8438166
- Asap1 (ArfGAP with SH3 domain, ankyrin repeat and PH domain1): enables, IDA PMID:9819391
- Enah (ENAH actin regulator): enables, IDA PMID:9126384
- Zfp106 (zinc finger protein 106): enables, IDA (has input Fyn) PMID:9507006; IDA (has input Grb2) PMID:9507006
- Uvrag (UV radiation resistance associated gene): enables, IPI with Sh3glb1 (has input Sh3glb1) PMID:17891140
- Ostf1 (osteoclast stimulating factor 1): enables, IDA PMID:9630982
- Vasp (vasodilator-stimulated phosphoprotein): enables, IEA
- Mbp (myelin basic protein): enables, EXP (has input UniProtKB:Q05876) PMID:22947219
- Lyn (Lyn proto-oncogene, Src family tyrosine kinase): enables, IPI with Ankrd54 PMID:19064729
- Fmn1 (formin 1): enables, IPI with Abl1 (has input Abl1) PMID:8438166
- Cbl (Cbl proto-oncogene): enables, IPI with Sorbs1 PMID:9447983; IPI with Crk PMID:9447983; ISO; IEA
- Ptpn22 (protein tyrosine phosphatase, non-receptor type 22 (lymphoid)): enables, IPI with UniProtKB:P32577 PMID:8890164
- Evl (Ena-vasodilator stimulated phosphoprotein): enables, IDA PMID:10945997; IEA
- Ptpn6 (protein tyrosine phosphatase, non-receptor type 6): enables, IDA PMID:8632004
- Sh3bp2 (SH3-domain binding protein 2): enables, IPI with Abl1 (has input Abl1) PMID:8438166; IPI with Src (has input Src) PMID:8438166; IPI with Grb2 (has input Grb2) PMID:8438166; IPI with Nck1 (has input Nck1) PMID:8438166
- Adam19 (ADAM metallopeptidase domain 19): enables, IMP (has input Sh3pxd2a) PMID:12615925
- Dab2ip (disabled 2 interacting protein): enables, ISS; IEA; ISO
- Dpysl3 (dihydropyrimidinase-like 3): enables, ISS; ISO; IEA
- Mical1 (microtubule associated monooxygenase, calponin and LIM domain containing 1): enables, ISS; IEA; ISO
- Hcls1 (hematopoietic cell specific Lyn substrate 1): enables, IPI with Ankrd54 (has input Ankrd54) PMID:19064729; IDA PMID:9126384
- Dennd1a (DENN domain containing 1A): enables, IPI with Sh3gl2 (has input Sh3gl2) PMID:17182770; IPI with Itsn1 (has input Itsn1) PMID:17182770
- Sh3bp5 (SH3-domain binding protein 5 (BTK-associated)): enables, TAS PMID:10339589
- Adam9 (ADAM metallopeptidase domain 9): enables, IDA PMID:8647900; ISO
- Prrt2 (proline-rich transmembrane protein 2): enables, ISO PMID:26797119
- Shank1 (SH3 and multiple ankyrin repeat domains 1): enables, ISS; ISO; IEA
- Arhgap31 (Rho GTPase activating protein 31): enables, IDA PMID:11744688

Genes annotated directly: enables, IEA; ISO (23):
Abi1, Afap1l2, Cblc, Cd2ap, Cd3e, Crb3, Crk, Cyba, Drd4, Elmo1, Gpx1, Lancl1, Mypn, Ncf1, Noxa1, Ptpn12, Rad9a, Reps1, Rufy1, Rufy2, Was, Wasf2, Wipf1

Genes annotated directly: enables, ISO (25):
Plscr1l1, Grik5, Sgip1, Adam12, Picalm, Synj2, Wipf3, Adam15, Dnm1, Acp1, Rims1, Ilk, Afap1, Mapt, Dnm2, Zfp384, Prkce, Synj1, Sh3gl1, Map4k3, Dnm3, Shank2, Akap5, Gja1, Plscr2

Genes annotated directly: enables, ISO; IEA (5):
- Pdcd6ip (programmed cell death 6 interacting protein)
- Errfi1 (ERBB receptor feedback inhibitor 1)
- Cttnbp2 (cortactin binding protein 2)
- Sos1 (SOS Ras/Rac guanine nucleotide exchange factor 1)
- Khdrbs1 (KH domain containing, RNA binding, signal transduction associated 1)

Genes annotated directly: enables, ISS; ISO (5):
- Espn (espin)
- Cntnap1 (contactin associated protein-like 1)
- Arhgap27 (Rho GTPase activating protein 27)
- Plscr1 (phospholipid scramblase 1)
- Shank3 (SH3 and multiple ankyrin repeat domains 3)
